GO term: sodium:potassium-exchanging ATPase complex
Species: Canis lupus familiaris
Database: Gene Ontology annotations
Description: Sodium:potassium-exchanging ATPases are tetrameric proteins, consisting of two large alpha subunits and two smaller beta subunits. The alpha subunits bear the active site and penetrate the membrane, while the beta subunits carry oligosaccharide groups and face the cell exterior.
Identifier: GO:0005890
Synonyms: sodium/potassium-exchanging ATPase complex
Parent terms: is a cation-transporting ATPase complex; is a plasma membrane protein complex
Aspect: cellular component
Evidence codes: IBA biological aspect of ancestor; IEA electronic annotation; ISS sequence or structural similarity

Genes annotated directly (1):
- FXYD1 (FXYD domain containing ion transport regulator 1): part of, ISS

Genes annotated directly: part of, IEA; IBA (4):
- ATP1A1 (ATPase Na+/K+ transporting subunit alpha 1)
- ATP1B1 (ATPase Na+/K+ transporting subunit beta 1)
- ATP1B3 (ATPase Na+/K+ transporting subunit beta 3)
- ATP4B (ATPase H+/K+ transporting subunit beta)

Genes annotated directly: part of, IEA (5):
- FXYD4 (FXYD domain containing ion transport regulator 4)
- ATP1B4 (ATPase Na+/K+ transporting family member beta 4)
- ATP1B2 (ATPase Na+/K+ transporting subunit beta 2)
- FXYD2 (FXYD domain containing ion transport regulator 2)
- ATP1A2 (ATPase Na+/K+ transporting subunit alpha 2)
